# regulation of oxidative stress-induced neuron intrinsic apoptotic signaling pathway

Organism: Mus musculus
Source: Gene Ontology annotations
Aspect: biological process
Evidence codes: IEA electronic annotation; IMP mutant phenotype; ISO sequence orthology

Any process that modulates the frequency, rate or extent of oxidative stress-induced neuron intrinsic apoptotic signaling pathway.

Genes annotated directly (5):
- Park7 (Parkinson disease (autosomal recessive, early onset) 7): involved in, IEA; ISO
- Parp1 (poly (ADP-ribose) polymerase family, member 1): involved in, ISO
- Prnp (prion protein): involved in, ISO; IEA
- Prodh (proline dehydrogenase): involved in, ISO
- Trem2 (triggering receptor expressed on myeloid cells 2): involved in, IMP (happens during neuroinflammatory response; occurs in hippocampal neuron; happens during cellular response to magnesium starvation) PMID:30684126

Further genes annotated to more specific terms (18):
Fbxw7, Atf4, Il10, Nono, Pink1, Fbxo7, Adcy10, Fgf2, Akt1, Fzd1, Pycr1, Mcl1, Cpe, Mmp2, Wnt1, Prkn, Ctnnb1, Hif1a

Identifier: GO:1903376
Synonyms: regulation of neuron intrinsic apoptotic signaling pathway in response to oxidative stress
Parent terms: is a regulation of neuron apoptotic process; is a regulation of oxidative stress-induced intrinsic apoptotic signaling pathway
Regulates: regulates neuron intrinsic apoptotic signaling pathway in response to oxidative stress
Child terms with annotated genes: negative regulation of oxidative stress-induced neuron intrinsic apoptotic signaling pathway (15); positive regulation of oxidative stress-induced neuron intrinsic apoptotic signaling pathway (4); regulation of hydrogen peroxide-induced neuron intrinsic apoptotic signaling pathway (3)
